ubiquinone biosynthesis complex
Pseudomonas aeruginosa PAO1, Gene Ontology annotations

A protein complex composed of enzymes and accessory factors of the ubiquinone (CoQ) biosynthesis pathway. In E. coli, the complex is composed of seven proteins: UbiE, F, G, H, I, J and K. In eukaryotes, the complex is located on the matrix face of the inner mitochondrial membrane and includes COQ3, COQ4, COQ5, COQ6, COQ7, COQ9.

Identifier: GO:0110142
Synonyms: complex Q; CoQ Biosynthetic Complex; CoQ metabolon; CoQ-synthome; Ubi complex
Parent terms: is a catalytic complex
Aspect: cellular component
Evidence codes: IEA electronic annotation

Genes annotated directly (1):
- PA5221 (2-octaprenyl-3-methyl-6-methoxy-1,4-benzoquinol hydroxylase): part of, IEA
